GO term: elongator holoenzyme complex
Species: Danio rerio
Database: Gene Ontology annotations
Description: A heterohexameric protein complex composed two discrete heterotrimeric subcomplexes that is involved in modification of wobble nucleosides in tRNA.
Identifier: GO:0033588
Parent terms: is a intracellular protein-containing complex; is a catalytic complex
Aspect: cellular component
Evidence codes: IBA biological aspect of ancestor; IEA electronic annotation; ISS sequence or structural similarity

Genes annotated directly (6):
- elp2 (elongator acetyltransferase complex subunit 2): part of, IEA; IBA
- elp5 (elongator acetyltransferase complex subunit 5): part of, IEA; ISS; IBA
- elp4 (elongator acetyltransferase complex subunit 4): part of, IEA; IBA
- elp3 (elongator acetyltransferase complex subunit 3): part of, IBA
- elp6 (elongator acetyltransferase complex subunit 6): part of, IEA; ISS; IBA
- elp1 (elongator acetyltransferase complex subunit 1): part of, IEA
